Organism: Homo sapiens
Source: Human Phenotype Ontology gene annotations

Genes with this phenotype in their diseases (11):
- BTK (Bruton tyrosine kinase): isolated growth hormone deficiency type III (OMIM:307200, 3/4)
- CD79A (CD79a molecule): agammaglobulinemia 3, autosomal recessive (OMIM:613501, 1/1)
- DCLRE1C (DNA cross-link repair 1C): Omenn syndrome (OMIM:603554, 3/3)
- FNIP1 (folliculin interacting protein 1): immunodeficiency 93 and hypertrophic cardiomyopathy (OMIM:619705, 3/3)
- IGLL1 (immunoglobulin lambda like polypeptide 1): agammaglobulinemia 2, autosomal recessive (OMIM:613500, 1/1)
- RAG1 (recombination activating 1): Omenn syndrome (OMIM:603554, 3/3)
- RAG2 (recombination activating 2): Omenn syndrome (OMIM:603554, 3/3)
- SLC39A7 (solute carrier family 39 member 7): agammaglobulinemia 9, autosomal recessive (OMIM:619693, 6/6)
- SPI1 (Spi-1 proto-oncogene): agammaglobulinemia 10, autosomal dominant (OMIM:619707, 6/6)
- TNFRSF9 (TNF receptor superfamily member 9): immunodeficiency 109 with lymphoproliferation (OMIM:620282, 1/2)
- TOP2B (DNA topoisomerase II beta): B-cell immunodeficiency, distal limb anomalies, and urogenital malformations (OMIM:609296, 8/8)

Phenotype: Absent circulating B cells
Absence of detectable circulating B cells, commonly characterized as CD19+ or CD20+ lymphocytes, in the blood. Usually, less than 20 cells per microlitre is considered to be an absence.
Identifier: HP:0030252
Synonyms: Absence of mature B cells
Parent terms: is a Abnormal total B cell count
